serotonergic IP1 neuron 1
Drosophila melanogaster, Alliance of Genome Resources curated wild-type expression

Serotonergic IP neuron whose cell body is located anteriorly to the dorsal basolateral protocerebrum. A primary neurite projects to and innervates the antennal lobe. Another process projects dorsally to innervate the lateral and medial region of the posterior brain, including the region around the mushroom body. A single neurite crosses the midline and arborizes in the contralateral antennal lobe.

Identifier: FBbt:00110938
Synonyms: contralaterally innervating serotonin immunoreactive deutocerebral interneuron; CSD; CSD interneuron; CSD neuron; CSDn; IP1-1
Parent terms: is a serotonergic IP neuron

Genes expressed here (2):
- eve (even skipped): (adult stage, in situ reporter) PMID:27936023
- Trhn (Tryptophan hydroxylase neuronal): (adult stage, in situ reporter) PMID:27936023
